Jund (jun D proto-oncogene, AP-1 transcription factor subunit) (part 1 of 6)
Mus musculus, UniBind robust binding sites

Method: ChIP-seq peaks with a well-placed motif match, within 1000 bases of a transcription start site; from most of the collection's experiments

Genes with a site, most supported first (17015):
Specc1, Wdfy2, Mir8098, Stk40, ENSMUSG00000054027, Nr1d1, ENSMUSG00000053499, Gm54420, Slc25a45, S100a3, ENSMUSG00000087049, Abcb8, Gm43717, Sbds, Tyw1, Stmp1, Emp1, Emp3, Ptp4a1, Ppp1r15b, Gm26616, Tiprl, D730003I15Rik, ENSMUSG00000097742, Jmjd1c,
Rtn4, Spag9, Ippk, Elf1, Plec, Enthd1, Socs5, ENSMUSG00000117414, Morrbid, Wasf2, Gm9768, Capg, Paip2b, H1f8, Usp38, Shisa5, Lrrfip2, Ubxn4, Tnfaip3, 1110002J07Rik, Gm26576, Ric8b, Slc17a8, Slc35e4, Xbp1,
Nme1, Nme1-nme2, Recql5, Sap30bp, Gm39473, Rhoj, Rbm25, Mideas, Tbce, Gm47586, Ankrd55, Kbtbd7, Fbxo4, Trib1, ENSMUSG00000098308, Maff, Gm49173, Agpat4, Zfp948, Ticam1, Wdr36, Nedd4l, Fam107b, Vim, Srxn1,
Fosl2, Lncpint, Creb5, Arl6ip5, Opa3, Pvr, ENSMUSG00000090075, Capns1, Ist1, Otos, Cnih4, ENSMUSG00000087120, Gm48017, 2310043O21Rik, Rapgef3, Med15, Spsb3, Nubp2, Lpxn, Sfr1, Ptpa, Pip5kl1, ENSMUSG00000075405, Dhrs9, Prnp,
Prn, Epb41l1, Src, Gm14221, Gm14321, Pik3ca, Lmna, Eif4e, Mir1956, Atosb, Cmpk1, Map7d1, Klhl21, Dnajb6, ENSMUSG00000053121, Cxcl10, Isy1, Actn4, Isg20, ENSMUSG00000110015, N4bp1, Adcy7, Adgrg1, Pccb, Coq10b,
Cfap126, Sbno2, Midn, Ddit3, ENSMUSG00000092384, LOC139637967, ENSMUSG00000093006, Slfn10, H3f3b, Septin9, Mafg, Flvcr2, Cinp, Tecpr2, Stard3nl, Gm42683, Glrx, Tnpo1, Tinf2, Gm49067, Gm34643, Micall1, Rangap1, Ubald1, Slc49a4,
Rcan1, Ezr, Riok2, Gm53028, Gm49909, Rhoq, Crem, Rmc1, Mapre2, Srp19, Gm41693, ENSMUSG00000076229, ENSMUSG00000117754, Rin1, Atg2a, Dtx4, Zfp91, Gm44505, Sfxn3, Mrgbp, Slc39a1, Snx27, Gbp3, Gm49891, Psmb2,
Capzb, Uvssa, Lrrc8b, Rps15a-ps5, Asl, Zkscan1, ENSMUSG00000106127, Ahcyl2, Zyx, ENSMUSG00000107946, H2aj, ENSMUSG00000105415, Zfp790, Gm12758, ENSMUSG00000086526, Plekha4, Ppp1r15a, ENSMUSG00000110301, Tcf12, Tgfbr2, Aox1, Sh3bp4, ENSMUSG00000100247, Gm37045, Dennd1b,
Stx11, Bltp3b, Lrp1, Upp1, Sertad2, Map2k3os, Polr2a, Mir3971, Mrm1, Usp36, Rps29, ENSMUSG00000099021, ENSMUSG00000105788, ENSMUSG00000106279, Ncapg2, D430020J02Rik, Lgals8, Elmo1, Gm47851, Gm26660, Pbrm1, Glud1, Shld2, Ap5m1, Exoc5,
Zfp219, Gm49086, ENSMUSG00000102151, Mrtfa, 4930483J18Rik, Map3k13, 1300002E11Rik, Runx1, Synj2, Zfp983, ENSMUSG00000117070, Myl12a, Nars1, Smarca2, Frat2, ENSMUSG00000118369, Cacul1, ENSMUSG00000092655, Bbs5, Eif3j1, ENSMUSG00000104603, Zswim1, Gm37170, Gba1, Mcl1,
ENSMUSG00000087610, Dph5, A930005H10Rik, Ufl1, Klhl9, Gm26566, Prdx1, Tnfrsf1b, Rpl22, Med28, Pop5, Mafk, Pdap1, Bud31, Ing3, Ndufa5, Asb15, ENSMUSG00000108574, Vgll4, Zfp248, Kcnn4, Zfp36, Lin37, Ap2a1, Gm45220,
Gm44507, Ptpre, Tnfrsf23, Gm45640, Tomm20, Chek1, Usp2, Dixdc1, Parp3, Wdr45, Gm45208, Gm29358, Mpc2, Dcaf6, Akt3, Atf3, Gm12094, Gm12273, Kctd11, Mir6924, Ankrd40, Mfsd11, Srsf2, Ifrd1, Gm7008,
Pnpla8, Gm47096, Gtf2a1, Sugt1, Srebf2, Slc38a1, Tuba1c, Cela1, Lpp, 1600002D24Rik, ENSMUSG00000085705, Zfp945, Brd4, Ppp1r11, Ypel5, Reep5, ENSMUSG00000118047, Sgms1, Nfkb2, Celf2, Tank, Emc7, Chac1, Fam110a, Uckl1,
Gbp2, Gm40182, Dpy19l4, Klf4, Mast2, Dynlt4, Macf1, Camta1, Tbc1d14, Gm43184, ENSMUSG00000081282, Tax1bp1, Gm43966, Tmem43, Chchd4, Gabarapl1, ENSMUSG00000097675, Leng8, D030047H15Rik, Ssc5d, Napa, Ercc1, ENSMUSG00000109467, Rpl18, ENSMUSG00000003271,
ENSMUSG00000109602, Gm14377, Coq7, Rnh1, Dhcr7, Ap1g1, Chordc1, Fdxacb1, Cfap68, Anxa2, Tpbg, Qars1, Ptpn23, Csrnp1, Pbdc1, Gigyf2, Cops8, Serpinb8, Capn2, Gm37542, Gm38358, Arhgap18, Arid5b, Cirbp, Gm32468,
Myl6b, Tmem198b, Zswim7, Ttc19, Ssh2, Psmd11, Atp5mc1, Tmub2, Ubald2, Sos2, Zfp36l1, ENSMUSG00000113361, Gm47507, Wdr37, ENSMUSG00000113440, 4930447K03Rik, Gm48703, Cast, ENSMUSG00000114621, Gm20957, Atf4, Itga5, Ccdc191, Qtrt2, Gtpbp8,
ENSMUSG00000102101, Gm11146, Map3k4, 4732491K20Rik, Pim1, Rab5a, Rela, Rtn3, C730002L08Rik, D930032P07Rik, Zfyve27, 4833438C02Rik, ENSMUSG00000092966, Itprip, ENSMUSG00000108210, Qtman, Zeb2, Zeb2os, ENSMUSG00000098566, Tnfaip6, Cytip, Prr5l, Arl14ep, Plagl2, Mmp24os1,
Zfp64, Lrif1, Dnajb5, Focad, Pde4b, Btbd19, Pla2g2e, Ddi2, Rheb, Gm43020, Tmem33, Gm40314, Chek2, Hscb, Mmab, Mvk, Mepce, Zcwpw1, Zfand2a, St7, Gm5112, Tmem238, Sertad1, Gm26810, Scn1b,
Cyfip1, Furin, Gm44851, Picalm, 2310010J17Rik, Aldoa, Gm14376, Letm2, ENSMUSG00000043794, Clcn3, Palld, Lpar2, Ocel1, Osgin1, Cdt1, Cbl, Phldb1, Gm29395, Trex1, Pdcd6ip, Gm1720, Pcmtd1, Il1r1, ENSMUSG00000103030, Cflar,
Mpp4, Gm28199, Gm37954, Gm37648, Gm37982, Tagln2, Or10aa1, ENSMUSG00000102234, ENSMUSG00000097845, Mical1, Ascc3, Dnajc12, ENSMUSG00000095615, Atp5f1d, Timm13, Eef2, Fzr1, Txnrd1, Gm38560, Slc25a3, Mir7688, ENSMUSG00000112716, Gjc2, Zkscan6, Kcnab3,
Blmh, Rab34, ENSMUSG00000064856, Dusp14, Taco1, ENSMUSG00000085255, Sypl1, 4933406C10Rik, Psma3, Tmem179, Gm28155, Ninj1, Pdcd6, 9330111N05Rik, Gm4211, Selenok, Dph3, Spata13, Gm19510, Vdr, Gm5475, Cbx5, Hnrnpa1, Gspt1, Mir1945,
D16Ertd472e, Gm49226, Elob, Kifc5b, Btbd9, Mdc1, Dhx16, Tgif1, Gm50020, Smim3, Tubb6, Tcf4, Clcf1, ENSMUSG00000117873, Slc3a2, Klf9, ENSMUSG00000097636, Rpp38, Paxx, Zdhhc12, Cntrl, Ypel4, Slc39a13, Alkbh3os1, Arhgap11a,
Knl1, Chp1, Exd1, Blcap, Zmynd8, Ankrd50, Hspa4l, Khdc4, Gm43714, Shc1, H2bc21, H2ac20, Csde1, Rbm15, Sdcbp, Ccdc107, Rmrp, Trmo, Txn1, Plaa, Junos, Ttc39a, Ttc39aos1, Clspn, Snora16a,
Snhg12, ENSMUSG00000105911, Gpr3, Clic4, Rcc2, Gm43611, Ift172, Nop14, Grk4, ENSMUSG00000029089, Gpat3, ENSMUSG00000087611, AI480526, 4932422M17Rik, ENSMUSG00000072573, Katnal1, Cav2, Mir129-1, Ndufb2, Gm16272, E230016M11Rik, Hrh1, Zfp954, Gm44698, Plaur,
Sphk2, Gm15416, Bag3, Cd151, Lsp1, Herpud1, Gm15890, Slc12a4, Mir1957b, Dnmt1, Septin7, Ccdc15, Hspa8, Nlrx1, Gm47271, ENSMUSG00000052143, Pdcd7, Eef1a1, Slc17a5, Nmnat3, Rrp9, Tex264, ENSMUSG00000111639, Tfe3, Wdr13,
Rb1cc1, ENSMUSG00000090031, Cab39, ENSMUSG00000079138, Rnasel, Rc3h1, Mpz, Sdhc, Eprs1, ENSMUSG00000097261, Cnksr3, Ahi1, Ranbp2, Tbata, ENSMUSG00000112619, Zwint, Tbc1d15, Xpot, Aftph, Ttc1, Maml1, Fnip1, Ndel1, Borcs6, Per1,
Mir22hg, Slfn2, Eif1, Plekhh3, Fdxr, Socs3, Cyth1, Dtnb, Sp4, H4c3, Fgd3, Rnf44, B230219D22Rik, Isca1, ENSMUSG00000089875, Ctla2b, Gm49392, Gm28557, Erap1, ENSMUSG00000114554, Slmap, Ankrd28, Oxnad1, Lgals3, Gm49342,
Pnp, Clu, ENSMUSG00000114446, Ipo5, Gm34529, Gm8705, Calcoco1, Cdip1, P2rx6, Lrrc74b, ENSMUSG00000116617, Itgb5, Hmgn1, Prss30, Prss22, Brd2, Gm50336, ENSMUSG00000089849, Nfkbie, Hsp90ab1, Pex39, Wdr43, Wdr33, Synpo, Txnl1,
Fosl1, Map3k11, Pcnx3, Cdca5, Zfpl1, Sf1, ENSMUSG00000079467, ENSMUSG00000108414, Gm25855, Gm50345, A430093F15Rik, Stx3, Osbp, Spaca9, ENSMUSG00000075416, D330050G23Rik, Pofut1, Oser1, ENSMUSG00000099632, Ca13, 4931440P22Rik, Trim2, Fbxw7, Iqgap3, Psmb4,
Arnt, Ecm1, Gm43066, Larp7, Zgrf1, Mdn1, Gne, Slc25a51, Nrdc, Thrap3, Tmco4, ENSMUSG00000106269, Srpk2, ENSMUSG00000089475, Galnt11, Il6, 5830416I19Rik, Lin54, Nudt9, Gm43545, ENSMUSG00000105826, Scarb1, Tes, Gm15473, Hilpda,
Cyren, Zc3hav1, Ubn2, Gadd45a, Mat2a, Particl, 1600020E01Rik, Rps19, Fhip1b, Gm23100, Gm45614, Stx4a, Bet1l, Gm45785, Ric8a, Tspan4, Zfp869, Elmod2, Mir7687, Rpl13, Herpud2, Gm29642, Rexo2, Atosa, Ddx3x,
Acsl4, Lmbrd1, Tpp2, Wdr75, Aamp, Pnkd, Dnajb2, Lrrfip1, Pam, Vps4b, ENSMUSG00000101791, Ppp1r12b, ENSMUSG00000097113, C230024C17Rik, Gm37731, Uap1, Gm37748, Atf6, ENSMUSG00000053925, F11r, Gm37800, Vash2, ENSMUSG00000094131, Utp25, Aig1,
Sgk1, Slc60a2b, ENSMUSG00000097890, Psap, Tysnd1, Slc25a16, Oaz1, Btg1, Lemd3, Esyt1, Ewsr1, Rhbdd3, Pank3, Trappc2b, Med9, Med9os, Srebf1, Cd68, Acadvl, Gm12319, Xaf1, Gm28180, Myo18a, Mtmr4, Gm11537,
Rab10os, Atxn7l1, Mir1938, Dnajb9, Mir5627, Fntb, Gm47196, Ppp4r3a, D130020L05Rik, Cdca4, Gm48079, Esyt2, Gm35413, Trim27, H3c6, Gcnt2, Zfp367, Lysmd3, Gm41043, Pdhb, Gm18811, Ktn1, Gm49256, Ipo4, ENSMUSG00000114618,
ENSMUSG00000114980, Gm34150, Gm49077, Asap1, Xrcc6, Desi1, Pim3, Ap2m1, Etv5, ENSMUSG00000116946, Pcyt1a, Zbtb11, Gm49723, Dynlt1f, Hmga1, Gm49774, Rbm27, Gm4013, Seh1l, Gm26910, Malat1, Gm37376, Patl1, 2410080I02Rik, Arhgap19,
Nolc1, Add3, Il1rn, Tubb4b, Snhg7os, Hspa5, Dab2ip, Lhx6, Psmd14, Cd44, Gm13986, Ino80, Ehd4, Slc20a1, Ralgapb, Tpd52, Zbtb10, Rpl22l1, ENSMUSG00000103827, Tiparp, 6430573P05Rik, 1700113A16Rik, Il6ra, Gm42809, ENSMUSG00000105355,
Dapp1, Metap1, Col15a1, Arhgef10l, Ctnnbip1, Gm24381, ENSMUSG00000090057, Lias, Rpl9, Ugdh, Aasdh, Ankrd17, Antxr2, Gm42759, Wsb2, Gm43661, Gm15409, ENSMUSG00000098567, ENSMUSG00000098874, Pex5, Zscan22, Gm16184, Proser3, Mir9769, Fxyd5,
Rab30, ENSMUSG00000074024, Gm44633, Xylt1, Pdzd9, ENSMUSG00000108935, Tnrc6a, Cln3, Apobr, Ypel3, ENSMUSG00000055323, Nap1l4, Gm45555, Gtf2e2, Lsm4, Smim7, Tmem38a, Arhgap10, ENSMUSG00000097882, Gm8077, Mri1, Gins3, Glg1, Mthfsd, ENSMUSG00000110498,
Mpzl3, Gm48840, Ppcdc, Clk3, Arih1, Gm38111, Naa80, Ikbkg, Atp6v1h, Tmbim1, Atg16l1, Slc45a3, Gm29103, Tmcc2, Chit1, Gm24988, Zbtb37, Gas5, Gm26224, Gm22357, Gm22489, Tnfsf4, ENSMUSG00000102363, Gm37856, Dusp12,
Gm26620, Opn3, Chml, Rab3gap2, Gm47693, Hacl2, Matk, ENSMUSG00000112110, Tmcc3, Mdm2, Mettl1, ENSMUSG00000086499, Rnf41, Mmp19, Rars1, Sqstm1, Uqcrq, Cnot8, Trim17, H2ac25, H2bc26, ENSMUSG00000106175, Zfp652, Cwc25, Becn1,
Eif4a3, Hbp1, Polr1f, Glrx5, ENSMUSG00000088789, ENSMUSG00000113722, ENSMUSG00000097081, Atp5mj, Asb13, Sugct, BC005537, Gm47065, Zfp169, ENSMUSG00000053181, Naa35, Gm48575, Mast4, Mtrex, Dhx29, Il3ra, Gm37590, Psmc6, Tox4, Rab2b, Mbnl2,
Gm49031, Dock9, Tars1, Zfp622, Klf10, Tmem65, Tyw2, Slc45a4, Ppp1r16a, Gpt, Cox14, Krt86, Hoxc10, Snx29, Fgd4, Hspbap1, Gm9968, Hspa13, Bach1, Cryzl1, Zbtb21, Gm21926, Prkn, Pacrg, Tbp,
Psmb1, Dusp1, Atp6v0e, Kctd20, ENSMUSG00000117080, Trp53cor1, Gtf2h4, Kat2b, Spdyaos, Calm2, Tmco6, Ctdp1, Zfp516, Efemp2, Kat5, Arl2, Jak2, Nacc2, Ak8, Nup214, Traf1, Gm13467, Cry2, Nat10, Shc4,
Ap4e1, Gm56350, Cds2, Eif6, Gm16098, Sys1, Zfp335, Zfp335os, Gm11476, ENSMUSG00000092849, Tpd52l2, Snx16, Mir3092, Dclk1, Map9, Gm42674, S100a11, Cdc42se1, Mllt11, Ensa, Hipk1, Trmt13, F3, Gm43823, Snora24,
ENSMUSG00000104960, Gm4861, Zranb2, ENSMUSG00000105834, Fam219a, Dnai1, Slc31a2, Jun, Rlf, ENSMUSG00000087575, Cdc42, Acot7, Nadk, Mib2, Plekhn1, ENSMUSG00000054116, Cpeb2, Bmp2k, Gm9484, ENSMUSG00000088742, Bicdl1, Rabgef1, Zscan21, Zfp775, Retsat,
Elmod3, Ccdc174, Gm44712, Gm16556, Zfp384, H4c16, Gm43969, ENSMUSG00000107985, Gsk3a, Hnrnpl, Scaf1, Gm44686, Nars2, C230038L03Rik, Rhog, Zfp511, Tubgcp2, Tssc4, Tpcn2, Plat, ENSMUSG00000049476, Gatad2a, Slc35e1, Matcap1, ENSMUSG00000110611,
Fhod1, Wdr59, 6430548M08Rik, A330074K22Rik, Gse1, Tcf25, Swsap1, Prkcsh, Odad3, Zfp809, Vwa5a, 4930546K05Rik, Fem1b, Dpp8, Gm29164, ENSMUSG00000103715, Ibtk, Dcaf1, Rhoa, Tcta, Cmtm6, Plp2, Atp6ap2, F8, Fundc2,
Snx12, Ercc5, Satb2, Cdk15, Dtymk, Phlpp1, Gm20753, Klhl12, Gm37935, Smg7, Slamf7, Gm38169, Tmem63a, ENSMUSG00000097352, Foxo3, Serinc1, Smpdl3a, Eif4ebp2, Ado, ENSMUSG00000112623, Rnf126, Ptbp1, E130317F20Rik, Gm47073, Nuak1,
Gm47962, Gm48851, Tbk1, Pan2, Gm29585, Rpl41, Erbb3, Cd63, Gm12092, Stk10, Irgm1, Cops3, Gm45605, Aloxe3, Sgsm2, Gosr1, Ksr1, ENSMUSG00000070354, Evi2a, Rara, Milr1, Gm11714, Unk, Atad2b, Rock2,
Ahr, Gm48236, Klhl28, Togaram1, Klhdc2, Daam1, Pcnx4, Srsf5, ENSMUSG00000112880, Entpd5, Sel1l, Gm47132, Papola, Cep170b, Gmds, ENSMUSG00000113965, Smim13, ENSMUSG00000085759, Nup153, Shc3, Ubqln1, Ptch1, F2r, Comtd1, A430057M04Rik,
Nudt18, Tsc22d1, Rap2a, Nipbl, Brix1, Rad1, Ywhaz, Baalc, Ebag9, Ptk2, Gm49066, Eif3d, Rpl3, ENSMUSG00000105167, Poldip3, Rnu12, Slc38a2, Hdac7, Atf1, Nr4a1, Cd80, Naa50, Gm49704, Itsn1, Sft2d1,
4930506C21Rik, Gm49987, Amdhd2, Uqcc4, Unkl, Crebrf, Gm36199, ENSMUSG00000117575, Pdxk-ps, Neu1, Mocs1, Gm20540, Lonp1, Clpp, Mcfd2, Mocos, Mir6361, Gstp1, Nrxn2, Ttc9c, Hnrnpul2, 1110059E24Rik, Abhd17b, Pabir1, Btaf1,
Tm9sf3, Erlin1, Scd4, Pfkfb3, Tor4a, Ttc16, Ptrh1, Gm13778, Mapkbp1, Spg11, Ap5s1, Entpd6, Pxmp4, Phf20, ENSMUSG00000083436, Mir7008, Slc7a11, Cd1d1, S100a4, S100a6, Psmd4, H4c14, Gm38227, ENSMUSG00000088016, Gm43097,
Dbt, Sass6, Sec24d, ENSMUSG00000085027, Tpm2, ENSMUSG00000073843, Prpf4, Cdc26, Mysm1, ENSMUSG00000086251, Cc2d1b, Gm12743, ENSMUSG00000095676, Gnl2, Zscan20, Syf2, Szrd1, Gm13091, Ube3c, Htt, Trmt44, Rhoh, Gbp9, Srrd, Hps4,
Arpc3, Gnb2, Epo, Pomp, Slc7a1, ENSMUSG00000108207, Uspl1, Mm2pr, Slc35b4, Ssbp1, Osbpl3, Kdm3a, Tatdn2, Wnt5b, Olr1, Gprc5a, Aebp2, Snrpa, Actmap, ENSMUSG00000084974, Fbl, ENSMUSG00000109015, Plekhg2, Lgals7, Nr1h2,
Herc2, Gm34121, Gm10160, ENSMUSG00000109341, Uvrag, Gm45185, Pold3, Cd2bp2, Zfp747, Edrf1, Rassf7, Snapc2, Irs2, ENSMUSG00000085573, Gm45411, Pcm1, Gm24580, Nr2c2ap, Tmem161a, Map1s, Zswim4, D8Ertd738e, Crnde, Ciapin1, Coq9,
Cfap20, Birc2, S1pr2, Ilf3, Fli1, Tbcel, Poglut3, Prmt2ip, Arid3b, Rab11a, Parp16, Usp3, Gm24259, Glb1, Tmppe, Ss18l2, Gm14846, Rrs1, Actr1b, Il18rap, ENSMUSG00000087022, Als2, Bard1, ENSMUSG00000093843, Rufy4,
Slc35f5, Nucks1, Gm37368, Gm37552, Tpr, Odr4, Suco, Fcgr4, Cox20, ENSMUSG00000086350, Drc8, Ppp2r5a, Fbxo30, Txlnb, Gm20655, Hint3, Amd1, Prdm1, Man1a, Gm16998, Sar1a, ENSMUSG00000112581, Trappc10, Dapk3, ENSMUSG00000053603,
Zfr2, Mfsd12, Nfic, Glt8d2, Ttc41, Ddx56, Plek, Slc1a4, ENSMUSG00000085772, Mat2b, N4bp3, D930048N14Rik, Zfp287, Pmp22, Eif5a, Timm22, Tlcd1, Pigs, Zfp207, Ccl2, Appbp2, Appbp2os, Mrpl45, Vps25, ENSMUSG00000064702,
Kpna2, ENSMUSG00000045065, Sphk1, Wdr45b, Fn3krp, Laptm4a, Ppm1a, Pals1, Susd6, Gm47941, Acot2, Bbof1, Acyp1, Kcnk10, Pitrm1, A530046M15Rik, H2ac13, H2bc13, ENSMUSG00000105014, H4c8, Gm11335, H4c1, Gm11382, Tbc1d7, Iars1,
Zfp493, Bdp1, Pde4d, Gm48300, Rpp14, Oxsm, Nr1d2, Mrps16, Adk, Samd8, Arf4, ENSMUSG00000090861, Ghitm, Gm15765, Gnpnat1, Ddhd1, Mir5131, Mrpl52, Sacs, Kctd9, Cdca2, Ntaq1, Chrac1, Adck5, Rbfox2,
Pla2g6, Tnrc6b, Smdt1, Samm50, 5031439G07Rik, Tbc1d22a, Txndc11, Parn, Polr2h, Rfc4, ENSMUSG00000116733, 4632428C04Rik, Umps, Gm15829, Tmem39a, Gm29686, Dop1b, Srrm2, Mrps34, Wdr90, Rpl10a, Gm49889, Gm50240, Kifc1, Gm20493,
Atp6v1g2, Nfkbil1, Ppp1r18, Polr1has, Polr1h, Tjap1, Gm9320, Cebpz, Ndufaf7, Gemin6, Ppm1b, 1110020A21Rik, Mpp7, Usp14, Snrpd1, Ctnna1, Sra1, Cd14, Ndufa2, Ik, Hars1, Hars2, Tnfaip8, Cep120, Gm45871,
Rce1, Rps6ka4, Prdx5, Trmt112, Fkbp2, Cox8a, Mrpl16, Anxa1, Lipa, Pcgf5, Cutc, Cox15, Mrpl43, Twnk, Csf2ra, Frmd4a, Stam, Stamos, Psd4, Anapc2, Ssna1, Zer1, Gm13448, Phf19, Gm13481,
Alkbh3, Commd9, Bmf, Rmdn3, Mapda, Lcmt2, Ppip5k1, Pdia3, Catsper2, Cops2, Galk2, Atp8b4, Gm14052, Dstn, Mapre1, Serinc3, 0610039K10Rik, ENSMUSG00000085129, A530013C23Rik, Rtel1, Acad9, Naa15, Rapgef2, Smg5, Gm16048,
Bola1, Gm43121, ENSMUSG00000104973, Ahcyl1, Ampd2, Gclm, Camk2d, Ube2d3, 4930539J05Rik, Odf2l, Ankrd13c, ENSMUSG00000081592, Akirin2, Zcchc7, Stx17, ENSMUSG00000081504, Ecpas, Ttc39b, Orc1, Prpf38a, Plk3, Ctps1, S100pbp, Yars1, Rcc1,
Sesn2, Ubr4, Crocc, Epha2, ENSMUSG00000084807, Nol9, Tas1r1, Kcnab2, ENSMUSG00000105864, Gm43386, Cgref1, Ywhah, Nelfa, C030018K13Rik, Tmem156, Cox18, Nup54, Rplp0, Rasal1, Gm15749, Naa25, Kdm2b, Psph, Ywhag, ENSMUSG00000098767,
Tmem140, ENSMUSG00000099068, Lancl2, Gm44418, ENSMUSG00000097693, 1810044D09Rik, Rad18, Gapdh, Dusp16, Plekha5, Rps9, Vasp, Fosb, Pou2f2, Megf8, 4732471J01Rik, Supt5, Gm26920, Zfp566, Hspb6, Zfp619, Atf5, Gm45628, Zfp710, Ctsc,
Gm44861, Rps3, Snord15a, Pgap2, Nup98, 1110004F10Rik, ENSMUSG00000087621, Nupr1, Zfp771, Setd1a, Sec23ip, Tacc2, Plpbp, ENSMUSG00000091154, Gm29243, Vps37a, Cnot7, Asah1, Ufsp2, Cfap96, Trappc11, Msmo1, Iqcn, Arrdc2, Mcm5,
Anapc10, Abce1, Mt2, Gm45774, Slc9a5, Txnl4b, Dhx38, Ddx19a, Mlkl, Gabarapl2, Kars1, Terf2ip, ENSMUSG00000064450, Gm15775, Rbm34, Mmp13, Cwc15, Kdm4d, Mrpl4, Cdkn2d, Gm47204, Atp5mg, 4930550C14Rik, ENSMUSG00000095956, Map2k1,
ENSMUSG00000095738, Gm17749, Plscr1, Arih2, Gorasp1, Ttc21a, Abhd5, Timp1, Jpx, ENSMUSG00000099189, Sh3kbp1, Adhfe1, Dst, Tsga10, Gm20257, Trak2, Stradb, ENSMUSG00000086836, Cnppd1, Retreg2, Gm28100, Ugt1a7c, Per2, Ndufa10, Ankmy1,
Hdlbp, Septin2, Sept2, B230216N24Rik, Pfkfb2, Etnk2, Csrp1, Ptgs2, Ptgs2os, Ivns1abp, Ier5, Tor1aip1, Tor1aip2, Rabgap1l, Gm7626, Ifi204, Lbr, A130010J15Rik, Gm32250, ENSMUSG00000097007, Plagl1, Atg5, Ddx21, Gm47257, Rrp1,
2610008E11Rik, Zbtb7a, Pias4, Sirt6, Nopchap1, Tcp11l2, Scyl2, 1500026H17Rik, Nedd1, Lta4h, ENSMUSG00000112082, Gm34983, Rab21, ENSMUSG00000112301, Gm33677, Gm48591, Cdk4, Smarcc2, Mir8105, Ap1b1, Kremen1, Zrsr1, Dock2, Havcr2, Rufy1,
Aff4, Slc36a1os, Zfp672, Iba57, Tom1l2, Drc3, Trpv2, Ctc1, Plscr3, Nsrp1, Mir423, Nf1, Slfn3, Taf15, E230016K23Rik, Rnft1, Trim25, Kat7, Gm11520, Slc35b1, Gm29477, Snf8, Snx11, Psmb3, Snora21,
Rpl23, Pecam1, Cep95, Grb2, Birc5, Gaa, Dnmt3aos, Hif1a, Fos, Traf3, Gpr132, Gtpbp4, Gm22013, Serpinb9, Bloc1s5, Gm47400, Bicd2, Slc71a2, Zfp738, Mctp1, Homer1, 3830408C21Rik, Mrps30, ENSMUSG00000097411, Zbtb35,
Gm47794, Ap3m1, Zmiz1, Gm47920, ENSMUSG00000114553, Sfmbt1, Sh3bp5, Ncoa4, Eef1akmt1, 1700039M10Rik, Cdadc1, Sorbs3, Gtf2f2, Gm30246, Scel, ENSMUSG00000087221, Nup155, Efr3a, Xpnpep3, St13, Aco2, Phf5a, Cyb5r3, Tspo, Pced1b,
D930007P13Rik, Abcc1, Sdf2l1, ENSMUSG00000087556, Ccdc50, Ppp1r2, Tfg, Cldnd1, Usp16, Scaf8, Serac1, Gtf2h5, Dynlt1b, Gm49761, Ppp2r1a, Zfp677, Zfp53, Tnfrsf12a, ENSMUSG00000118107, Ilrun, Snrpc, Ndufa7, Rps28, Trim39, Supt3,
Tnfaip8l1, Mydgf, Plin3, Vapa, ENSMUSG00000073374, ENSMUSG00000117637, Fez2, Zfp438, ENSMUSG00000065145, Gm33732, Tcof1, Rnmt, Mims1, BC031181, Gm50313, Ier3ip1, ENSMUSG00000117732, Adnp2, Atp9b, Mrpl21, Ighmbp2, Chka, Rbm14, Gm21992, Gm31166,
Fads3, Cd5, Gm50277, Zng1, Atad1, Acta2, Fas, Ifit3b, Sorbs1, Entpd1, Cwf19l1, Nt5c2, Sh3pxd2a, Mxi1, Gm23691, Ndor1, Tmem203, C8g, Fbxw5, Setx, Gm14471, Ncs1, Slc25a25, Gm13470, Nr4a2,
Scrn3, Cirsr, Wipf1, Sestd1, Gm13686, Gm13684, Kbtbd4, Ndufs3, Harbi1, Atg13, Trim44, Kif18a, Vps18, Zfp106, Pcna, ENSMUSG00000087377, Xrn2, Map1lc3a, Ttpal, Acot8, Zswim3, Slc9a8, Cebpb, Adrm1, Helz2,
Mrps28, D3Ertd751e, Sclt1, P2ry12, Mbnl1, Gask1b, Tmem154, Gm15417, Adar, Ltap1, Rab13, Pogz, Adamtsl4, Gm12500, Sars1, Vav3, Mcub, Ints12, Gstcd, Lamtor3, Gm43689, Plekhf2, Gem, Pip4p2, Casp8ap2,
Ndufb6, Dnaja1, Mir207, Ubap1, ENSMUSG00000083735, Elp1, Abitram, Tle1, Btf3l4, Stil, Nsun4, Cap1, Pabpc4, Map3k6, Zfp593, Fblim1, Mthfr, ENSMUSG00000086769, Chpf2, ENSMUSG00000106950, Zfp512, Rbks, Babam2, Acox3, Tbc1d1,
Smim14, Gm43552, ENSMUSG00000107195, Gm42569, Uba6, ENSMUSG00000088949, ENSMUSG00000097877, Galnt9, Tpst2, Coq5, Triap1, Gatc, Gm14508, Tmem116, Atp2a2, P2rx7, Gm42651, Gtf2h3, Eif2b1, Polr2j, Plod3, Znhit1, Wipi2, Zkscan5, Slc46a3,
Irf5, Akr1b8, Gm25283, Rny1, Cycs, 5430402O13Rik, Nt5c3, Gm38114, ENSMUSG00000108264, Cct7, Timcc, Snrpg, Mxd1, Rab7, Tmcc1, Hnrnpf, Mlf2, Chd4, Ferry3, Foxm1, Gm43914, Wbp11, BC049715, Caprin2, Ube2s,
Epn1, Zfp446, Selenow, Nop53, ENSMUSG00000093249, Cic, Sertad3, Akt2, Samd4b, Mrps12, Sars2, Hcst, Nup62, ENSMUSG00000074141, Nosip, Prrg2, Dkkl1, Ppfia3, Mtag2, ENSMUSG00000108427, Polg, ENSMUSG00000108599, Rccd1, Arrb1, Lipt2,
Lamtor1, Tomt, Trim12a, Gm15133, Trim30a, Thumpd1, Kdm8, Atxn2l, Ppp4c, Zfp764l1, Hsd3b7, Inpp5a, Timm44, Gm7461, Gm6410, Shcbp1, Tnfsf13b, Nsd3, Ubxn8, Rbpms, Dusp4, ENSMUSG00000045746, Zfp868, Ndufa13, Tssk6,
Uba52, Jund, ENSMUSG00000080058, Use1, Nr2f6, ENSMUSG00000097000, Rad23a, Aktip, Nudt21, Ogfod1, Nup93, Atp6v0d1, ENSMUSG00000104168, Pskh1, 1700030J22Rik, ENSMUSG00000097812, Kbtbd3, Aasdhppt, Zfp426, Olfm2, Ppan, Fdx2, Gm49373, Keap1, Tmed1,
Ubash3b, Ift46, ENSMUSG00000111082, Sik3, Lrrc49, Snapc5, Cyb5r4, Morf4l1, Rassf1, Uba7, Usp19, Slc26a6, Snrk, Clcn5, Syn1, Elf4, F8a, Irak1, Mir718, Mir5132, Taf1, Tcea1, Gm28095, Ly96, Eif5b,
Txndc9, Tgfbrap1, AI597479, Mob4, Nop58, Cyp20a1, Plekhm3, ENSMUSG00000099707, Abcb6, Chpf, Tmem198, Stk11ip, Dock10, 9930111H07Rik, Dusp28, Capn10, Gm37772, Dars1, ENSMUSG00000099959, Ctse, Tmem183a, ENSMUSG00000104145, Gm37101, Gm9687, Swt1,
Trmt1l, Stx6, Acbd6, Tor3a, Cenpl, Dars2, Nuf2, Hsd17b7, 3110045C21Rik, Sh2d1b1, Fcrlb, Gm37033, Fbxo28, Ltv1, Heca, Pde7b, Tbpl1, Cenpw, Gm48065, Tbc1d32, Gja1, Micu1, Vps26a, Dnmt3l, Agpat3,
Cstb, Gadd45b, Sgta, Tmpo, ENSMUSG00000112711, Kics2, Eef1akmt3, Tspan31, A730063M14Rik, Mars1, Ptges3, Myl6, Pold2, Snora9, Snhg15, Hus1, ENSMUSG00000077621, Ublcp1, Rack1, Gm25296, Or2v1, 9930111J21Rik2, Mgat1, Mrnip, Hnrnph1,
Zfp354b, Sec24a, Ube2b, Gm12204, Vdac1, Hspa4, G3bp1, Rnf187, Dhrs7b, Map2k4, Rpl26, Tmem107, Eif4a1, Cluh, Mir132, Mir212, Evi2b, Ccl7, Rffl, Ccl3, ENSMUSG00000084666, Ggnbp2, Phospho1, Nfe2l1, Ormdl3,
Acly, Stat3, Mlx, Dusp3, Cfap97d1, Ddx42, Ccdc47, Ern1, Snord104, Gm22711, ENSMUSG00000105884, Ddx5, Psmd12, Trim65, Tnrc6c, Tmc6, Cbx8, Chmp6, Wdcp, Gm36495, Stxbp6, Pnn, Trmt5, Slc38a6, Rad51b,
Zfyve26, Psen1, Fam161b, Coq6, Ttll5, Erg28, Gm48296, Ifi27, Atg2b, Gskip, Hsp90aa1, Eif5, Gm48248, Inf2, Ighv1-47, Ighv1-58, Itgb8, Inhba, Zfp184, Gm11280, Abt1, Dusp22, Rnf182, Gadd45g, Higd2a,
Nop16, Gm47513, ENSMUSG00000110393, Zfp458, Zfp874a, Gm38307, Zfp874b, Zfp87, Gm26965, Zfp273, Zcchc9, Gm47216, Zswim6, Parp8, Gm18945, Ecd, Fam149b, Ccser2, Osgep, Apex1, Abhd4, Pinx1, Esco2, Chmp7, Gm4240,
Zc3h13, Mir5130, Kctd12, Cldn10, ENSMUSG00000115151, Trps1, Zc3h3, Dgat1, Josd1, Snu13, Tubgcp6, Snora2b, Tuba1a, Gm49450, 4930578M01Rik, Gm16537, Tmt1a, Hmox2, Hapstr1, Litaf, Rsl1d1, 2610020C07Rik, ENSMUSG00000089207, Mzt2, Senp2,
Tra2b, AU015336, ENSMUSG00000116793, Ncbp2, Ncbp2as2, Nrros, Tnk2, Eaf2, Golgb1, Gm49599, Boc, Mir3081, Atg3, Slc35a5, Dzip3, Rpl24, Gm28037, Sod1, Hlcs, 3300005D01Rik, Hcfc1r1, Thoc6, Atp6v0c, Rnps1, D330041H03Rik,
Nme3, Wdr24, Taf11, Zfand3, Hsd17b8, Dxo, Whr1, H2-D1, H2-Q4, ENSMUSG00000079505, Flot1, Abcf1, Trim26, Rcan2, Gtpbp2, Mea1, Klhdc3, Tfeb, Sh3gl1, Gtf2f1, ENSMUSG00000109739, Smchd1, Lclat1, Prepl, Gm1976,
Epc1, Cabyr, Osbpl1a, Ammecr1l, ENSMUSG00000097363, Fam53c, Sil1, Gm50149, ENSMUSG00000086600, Csnk1a1, Fbxo38, Spink10, Wdr7, Gm22567, Oacyl, 4930503L19Rik, Stard6, Cxxc1, Ark2n, ENSMUSG00000056682, Zfp407, Ndufv1, Rbm4, Yif1a, ENSMUSG00000098462,
Sac3d1, Snx15, Men1, Ppp1r14b, ENSMUSG00000118330, Ccdc86, Zfand5, Tctn3, Got1, Gm24400, Gm50440, Cdnf, Msantd7, Hspa14, Gm37520, Rbm17, A930004D18Rik, Arhgap21, Gm13375, Traf2, Notch1, Set, Uck1, Wdsub1, Rbms1,
Hnrnpa3, Gm24574, Itga4, Zc3h15, Calcrl, Arfgap2, Gm14137, Serf2, Trim69, Snrnp200, 1810024B03Rik, Snhg17, Lpin3, Osbpl2, Prpf6, Skil, Siah2, 4930593A02Rik, Dhx36, Ppm1l, ENSMUSG00000102191, Sh3d19, Flad1, Ubap2l, Gm53012,
ENSMUSG00000105708, Zfp687, ENSMUSG00000085956, Pip5k1a, Otud7b, Bcas2, Gm29560, ENSMUSG00000104835, ENSMUSG00000078604, Strip1, Csf1, Psma5, ENSMUSG00000085102, Taf13, Gar1, Ctbs, Bach2, Rnf20, Dmac1, Rps6, Magoh, Slc1a7, Coa7, Tut4, Iqcc,
Tmem200b, Gm12992, Gm50475, ENSMUSG00000077323, Gm28872, Tmem222, Gpn2, Aunip, Hspb7, Fbxo6, Gm13645, Slc5a6, Atraid, Tnip2, Jakmip1, Ociad1, Scfd2, Gm24524, Anxa3, Cops4, ENSMUSG00000087786, Mir7028, Acad12, P2rx4, Camkk2,
Gm43684, Vps33a, Ran, Tmem248, Abhd11, Styxl1, Mdh2, Cox19, ENSMUSG00000106899, ENSMUSG00000107387, Gm42852, Pot1a, 2210408F21Rik, Gm42895, Wdr91, Gm23010, Braf, Lrrc61, Tra2a, Tnip3, 1700003E16Rik, Wdr54, Pcbp1, Gm44105, ENSMUSG00000088699,
Bhlhe40, 0610040F04Rik, Atg7, C3ar1, Gm44013, Cmas, Etnk1, Amn1, Tsen34, Mboat7, Gm45133, U2af2, Clcn4, Mir5620, Mill2, Dmpk, Clptm1, Gm44659, Egln2, Itpkc, Zfp568, Zfp382, Cox7a1, Akt1s1, Tbc1d17,
Mir707, Pnkp, Fuz, Rps11, Gm45619, Gys1, Ruvbl2, Mtmr10, Gm45212, Lrrc28, Unc45a, Gab2, Acer3, Thap12, ENSMUSG00000086477, Lrrc51, Tmem41b, Zfp143, ENSMUSG00000073867, Eif3c, Mylpf, ENSMUSG00000108760, Kat8, Itgax, Eef1akmt2,
Zranb1, Rplp2, Mcf2l, ENSMUSG00000054247, Tnks, Sap30, Naf1, Slc25a42, ENSMUSG00000093276, Dhps, Nae1, Ca7, Enkd1, 4933405L10Rik, Nup133, Gm45890, Casp4, Sesn3, Zfp317, Zfp266, Ldlr, ENSMUSG00000097155, St3gal4, Tirap, Srpra,
Foxred1, Vps11, Slc37a4, Ube4a, Sidt2, Pafah1b2, Gm25558, Mir34b, Mir34c, Hmg20a, Scamp2, Hexa, Gm16759, Ca12, Polr2m, Bcl2a1b, Gm29094, U2surp, Gm28424, ENSMUSG00000065346, ENSMUSG00000100522, Rasa2, Cep70, Gm38327, Topbp1,
Ppm1m, Gpx1, Gm33460, Oxsr1, Rbm3, Rbm3os, Uba1, Nkrf, Rpl39, Idh3g, Ssr4, Prkx, Gm14848, Gla, Hnrnph2, Mbtps2, Eif1ax, ENSMUSG00000079671, Vcpip1, Gm39590, Cox5b, Inpp4a, Snord89, 1700066B17Rik, Gls,
Ccdc150, Hspd1, Hspe1, Sumo1, Nbeal1, Raph1, ENSMUSG00000093956, Cnot9, Usp37, Zfp142, Bcs1l, Zfand2b, Cul3, Rhbdd1, Armc9, ENSMUSG00000101386, Snrpe, Btg2, Ube2t, Ddx59, 9230116N13Rik, Axdnd1, Mrps14, Klhl20, Prrc2c,
Creg1, Ufc1, Pfdn2, Nit1, Dcaf8, Mndal, Flvcr1, Esr1, Utrn, ENSMUSG00000097705, Snx3, Ccdc138, Gm28447, ENSMUSG00000045391, Gm47992, Pdxk, Plpp2, Fam174c, ENSMUSG00000083808, Apba3, ENSMUSG00000090230, Slc41a2, Arl1, Gm4925, Utp20,
Tmem19, Thap2, R3hdm2, Baz2a, Rbms2, Mtmr3, Ogdh, Rab1a, Peli1, Rel, Vrk2, ENSMUSG00000068314, Lcp2, Gm12195, Clk4, Msantd5l, Phykpl, 9530068E07Rik, Slc22a5, Slc22a4, 2310033P09Rik, ENSMUSG00000072898, Top3a, Ubb, Pik3r6,
Pld2, ENSMUSG00000072768, C1qbp, Dhx33, Zzef1, Cyb5d2, 1700016P03Rik, Myo1c, Crk, Glod4, Mrm3, Supt6, Sdf2, Mir193a, ENSMUSG00000083161, Slfnlnc, Scpep1, Rab5c, Mpp3, Gna13, Amz2, Arsg, Slc16a6, Map2k6, ENSMUSG00000085985,
Cd300lb, Trim80, Tmc8, Mrpl12, Csnk1d, Gm11774, Ttc32, E2f6, Klf11, ENSMUSG00000113745, Nampt, ENSMUSG00000113792, Dock4, Zfp277, Scfd1, Ralgapa1, ENSMUSG00000046747, ENSMUSG00000092949, ENSMUSG00000099250, ENSMUSG00000105145, ENSMUSG00000105398, Snapc1, Atp6v1d, Eif2s1, Rnf113a2,
Fcf1, Arel1, Gm47116, Gm10433, Vrk1, 5033406O09Rik, ENSMUSG00000103898, Clba1, Zscan26, Serpinb6a, Klhl3, ENSMUSG00000113257, Ctsl, Zfp457, Gm17039, Gm28044, Zfp953, Arb2a, Tent2, Gm807, ENSMUSG00000042590, Il6st, Mocs2, Top2b, Rpl15,
Nkiras1, Pofut4, Dusp13b, Arhgap22, Txndc16, Gpr137c, ENSMUSG00000115275, 4933425B07Rik, Gm49319, Fbxo34, Pip4p1, Pabpn1, ENSMUSG00000100162, Mphosph8, Btf3-ps18, Arl11, Gm37820, Polr3d, Mir320, Gm49293, Tpt1, Gm4285, Gpalpp1, Nufip1, Rgcc,
Ndfip2, 9330188P03Rik, Emc2, Gm10373, ENSMUSG00000116289, Arc, Kifc2, Lrrc14, Recql4, Ddx17, Sun2, Gm16576, 8430426J06Rik, Pheta2, n-R5s41, Gm49463, Gtse1, Cerk, Dennd6b, Ncaph2, Ccnt1, Prkag1, Rhebl1, Pou6f1, Gm49492,
Dazap2, ENSMUSG00000097093, I730030J21Rik, Soat2, Pcbp2, Trap1, Pam16, Nagpa, Crkl, Ranbp1, Trmt2a, Vps8, Mir28a, Heg1, Fam162a, Mix23, Cox17, ENSMUSG00000095464, Col8a1, Samsn1, Gm30790, Mir155hg, ENSMUSG00000116927, Tfb1m, 1700102H20Rik,
Tagap, Zfp52, 9330136K24Rik, Pgp, Msrb1, Gm50275, Gm50295, Mapk14, Rab44, Akap8l, Csnk2b, Gpank1, 4833427F10Rik, H2-T24, Cenpq, Mmut, Pla2g7, Lrrc73, Klc4, Mrpl2, Zfp119b, Sema6b, Gm17133, Lbh, Gm31645,
Galm, Camkmt, Mtpap, Gm50024, Svil, Mib1, Ttc39c, ENSMUSG00000091561, Hspa9, Taf7, Gnpda1, Srfbp1, Zfp608, Gm4221, Slc66a2, Ppp6r3, Aip, Mir6985, Mark2, Wdr74, Lrrn4cl, Tut1, Lrrc10b, Slc15a3, ENSMUSG00000118027
